Organism: Homo sapiens
Source: Human Phenotype Ontology gene annotations

Genes with this phenotype in their diseases (2):
- GPSM2 (G protein signaling modulator 2): Chudley-McCullough syndrome (ORPHA:314597, occasional)
- SLC4A10 (solute carrier family 4 member 10): neurodevelopmental disorder with hypotonia and characteristic brain abnormalities (OMIM:620746, 3/5)

Phenotype: Slit-like lateral ventricle
Abnormally small lateral ventricle with a slit-like appearance.
Identifier: HP:6000989
Parent terms: is a Abnormal lateral ventricle morphology
